GO term: transcription termination site sequence-specific DNA binding
Species: Macaca mulatta
Database: Gene Ontology annotations
Description: Binding to a sequence of DNA that promotes termination by RNA polymerase. The transcribed region might be described as a gene, cistron, or operon.
Identifier: GO:0001147
Parent terms: is a transcription cis-regulatory region binding
Aspect: molecular function
Evidence codes: IBA biological aspect of ancestor; IEA electronic annotation

Genes annotated directly (2):
- SETX (senataxin): enables, IBA; IEA
- XRN2 (5'-3' exoribonuclease 2): enables, IEA
